Organism: Drosophila melanogaster
Source: Alliance of Genome Resources disease annotations
Evidence codes: IEA electronic annotation

Associated genes (1):
- p120ctn (p120 catenin): implicated via orthology, IEA based on PKP2 (Hsa)

Disease: arrhythmogenic right ventricular dysplasia 9
An arrhythmogenic right ventricular dysplasia that has material basis in heterozygous mutations in the PKP2 gene on chromosome 12p11.
Identifier: DOID:0110077
Synonyms: arrhythmogenic right ventricular cardiomyopathy 9; arrhythmogenic right ventricular cardiomyopathy, type 9; ARVC9; ARVD9; familial arrhythmogenic right ventricular dysplasia 9
Parent terms: is a arrhythmogenic right ventricular cardiomyopathy; is a autosomal dominant disease
